Generalized limb muscle atrophy
Homo sapiens, Human Phenotype Ontology gene annotations

Generalized (unlocalized) atrophy affecting muscles of the limbs in both proximal and distal locations.

Identifier: HP:0009055
Synonyms: Generalised limb muscle atrophy; Generalised muscle atrophy, proximal and distal; Generalised muscle wasting; Generalized muscle atrophy, proximal and distal; Generalized muscle wasting
Parent terms: is a Generalized amyotrophy

Genes with this phenotype in their diseases (21):
- ACTA1 (actin alpha 1, skeletal muscle): Childhood-onset nemaline myopathy (ORPHA:171439, frequent)
- CARS1 (cysteinyl-tRNA synthetase 1): microcephaly, developmental delay, and brittle hair syndrome (OMIM:618891, 1/4)
- DARS2 (aspartyl-tRNA synthetase 2, mitochondrial): Leukoencephalopathy with brain stem and spinal cord involvement-high lactate syndrome (ORPHA:137898, very rare)
- GMPPB (GDP-mannose pyrophosphorylase B): muscular dystrophy-dystroglycanopathy type B14 (OMIM:615351)
- GUK1 (guanylate kinase 1): mitochondrial DNA depletion syndrome-21 (OMIM:621071, 3/4)
- KBTBD13 (kelch repeat and BTB domain containing 13): Childhood-onset nemaline myopathy (ORPHA:171439, frequent)
- KLHL41 (kelch like family member 41): Childhood-onset nemaline myopathy (ORPHA:171439, frequent)
- MEGF10 (multiple EGF like domains 10): congenital myopathy 10B (OMIM:620249, 1/1)
- MYH7 (myosin heavy chain 7): myopathy, myosin storage, autosomal dominant (OMIM:608358)
- MYPN (myopalladin): Childhood-onset nemaline myopathy (ORPHA:171439, frequent)
- NEB (nebulin): Childhood-onset nemaline myopathy (ORPHA:171439, frequent)
- PNPLA2 (patatin like domain 2, triacylglycerol lipase): Neutral lipid storage disease with myopathy (ORPHA:98908, occasional)
- PNPLA6 (patatin like domain 6, lysophospholipase): Autosomal recessive spastic paraplegia type 39 (ORPHA:139480, frequent)
- PUS1 (pseudouridine synthase 1): myopathy, lactic acidosis, and sideroblastic anemia 1 (OMIM:600462); Mitochondrial myopathy and sideroblastic anemia (ORPHA:2598, very frequent)
- SCO2 (synthesis of cytochrome C oxidase 2): Autosomal recessive axonal Charcot-Marie-Tooth disease due to copper metabolism defect (ORPHA:521411, frequent)
- SCYL1 (SCY1 like pseudokinase 1): Acute infantile liver failure-cerebellar ataxia-peripheral sensory motor neuropathy syndrome (ORPHA:466794, frequent)
- SGCD (sarcoglycan delta): Delta-sarcoglycan-related limb-girdle muscular dystrophy R6 (ORPHA:219, frequent)
- SPG11 (SPG11 vesicle trafficking associated, spatacsin): Autosomal recessive spastic paraplegia type 11 (ORPHA:2822, occasional)
- TPM2 (tropomyosin 2): Childhood-onset nemaline myopathy (ORPHA:171439, frequent)
- TPM3 (tropomyosin 3): Childhood-onset nemaline myopathy (ORPHA:171439, frequent)
- YARS2 (tyrosyl-tRNA synthetase 2): Mitochondrial myopathy and sideroblastic anemia (ORPHA:2598, very frequent)
